# 15q13.3 microdeletion syndrome

Organism: Homo sapiens
Source: Enrichr library Rare Diseases AutoRIF Gene Lists
Set type: genes associated with a disease
Resource: https://amp.pharm.mssm.edu/geneshot/

Genes (16):
- ARHGAP11B (Rho GTPase activating protein 11B)
- ARX (aristaless related homeobox)
- AVEN (apoptosis and caspase activation inhibitor)
- CHRFAM7A (CHRNA7 (exons 5-10) and FAM7A (exons A-E) fusion)
- CHRNA7 (cholinergic receptor nicotinic alpha 7 subunit)
- FAN1 (FANCD2 and FANCI associated nuclease 1)
- KCNT1 (potassium sodium-activated channel subfamily T member 1)
- KLF13 (KLF transcription factor 13)
- MTMR10 (myotubularin related protein 10)
- OTUD7A (OTU deubiquitinase 7A)
- PMP22 (peripheral myelin protein 22)
- SCT (secretin)
- STXBP1 (syntaxin binding protein 1)
- TRPM1 (transient receptor potential cation channel subfamily M member 1)
- UBE3A (ubiquitin protein ligase E3A)
- ZBTB18 (zinc finger and BTB domain containing 18)
